microRNA set: EPB42
Species: Homo sapiens
Database: miEAA, miRTarBase mature

microRNAs (23):
- hsa-miR-1289
- hsa-miR-129-5p
- hsa-miR-143-3p
- hsa-miR-181b-2-3p
- hsa-miR-3194-3p
- hsa-miR-3198
- hsa-miR-361-3p
- hsa-miR-380-3p
- hsa-miR-4294
- hsa-miR-4309
- hsa-miR-431-5p
- hsa-miR-4534
- hsa-miR-4708-5p
- hsa-miR-4770
- hsa-miR-4775
- hsa-miR-5691
- hsa-miR-590-3p
- hsa-miR-6088
- hsa-miR-6514-5p
- hsa-miR-6805-3p
- hsa-miR-8055
- hsa-miR-8082
- hsa-miR-924
